Organism: Homo sapiens
Source: Harmonizome dataset DisGeNET Gene-Disease Associations
Set type: disease
Association: gene-disease associations curated from genetic association studies
Measurement: genetic association by data aggregation from genome-wide association and other genetic association studies

Genes (109):
- ABCA12 (ATP binding cassette subfamily A member 12)
- ACKR3 (atypical chemokine receptor 3)
- ADRA1A (adrenoceptor alpha 1A)
- ADRA2B (adrenoceptor alpha 2B)
- ALOX12B (arachidonate 12-lipoxygenase, 12R type)
- ALOXE3 (arachidonate epidermal lipoxygenase 3)
- ANTXR1 (ANTXR cell adhesion molecule 1)
- APCDD1 (APC down-regulated 1)
- BCS1L (BCS1 ubiquinol-cytochrome c reductase complex chaperone)
- BDNF (brain derived neurotrophic factor)
- BRS3 (bombesin receptor subtype 3)
- CANT1 (calcium activated nucleotidase 1)
- CCL2 (C-C motif chemokine ligand 2)
- CCN2 (cellular communication network factor 2)
- CDH3 (cadherin 3)
- CDSN (corneodesmosin)
- CLDN1 (claudin 1)
- CLMP (CXADR like cell adhesion molecule)
- COL11A1 (collagen type XI alpha 1 chain)
- CSMD1 (CUB and Sushi multiple domains 1)
- CST6 (cystatin E/M)
- CXCL8 (C-X-C motif chemokine ligand 8)
- CXCR6 (C-X-C motif chemokine receptor 6)
- CYP4F22 (cytochrome P450 family 4 subfamily F member 22)
- DCAF17 (DDB1 and CUL4 associated factor 17)
- DCTN6 (dynactin subunit 6)
- DSC2 (desmocollin 2)
- DSC3 (desmocollin 3)
- DSG1 (desmoglein 1)
- DSG4 (desmoglein 4)
- DSP (desmoplakin)
- EDA (ectodysplasin A)
- EDA2R (ectodysplasin A2 receptor)
- EDAR (ectodysplasin A receptor)
- EDARADD (EDAR associated via death domain)
- EDNRA (endothelin receptor type A)
- ERBB3 (erb-b2 receptor tyrosine kinase 3)
- FLNA (filamin A)
- GALNT3 (polypeptide N-acetylgalactosaminyltransferase 3)
- GHRL (ghrelin and obestatin prepropeptide)
- GJA1 (gap junction protein alpha 1)
- GJB6 (gap junction protein beta 6)
- GLUD1 (glutamate dehydrogenase 1)
- GPR42 (G protein-coupled receptor 42)
- GPRC5C (G protein-coupled receptor class C group 5 member C)
- GPRC5D (G protein-coupled receptor class C group 5 member D)
- GSN (gelsolin)
- HNRNPH3 (heterogeneous nuclear ribonucleoprotein H3)
- HOXC13 (homeobox C13)
- HR (HR lysine demethylase and nuclear receptor corepressor)
- HRAS (HRas proto-oncogene, GTPase)
- IFI27 (interferon alpha inducible protein 27)
- IFNG (interferon gamma)
- IGF1 (insulin like growth factor 1)
- IL10 (interleukin 10)
- IL6 (interleukin 6)
- KDF1 (keratinocyte differentiation factor 1)
- KRT25 (keratin 25)
- KRT71 (keratin 71)
- KRT74 (keratin 74)
- KRT81 (keratin 81)
- KRT83 (keratin 83)
- KRT86 (keratin 86)
- LIPH (lipase H)
- LIPN (lipase family member N)
- LMNA (lamin A/C)
- LPAR2 (lysophosphatidic acid receptor 2)
- LPAR6 (lysophosphatidic acid receptor 6)
- LSS (lanosterol synthase)
- MBTPS2 (membrane bound transcription factor peptidase, site 2)
- MC1R (melanocortin 1 receptor)
- MTG1 (mitochondrial ribosome associated GTPase 1)
- MYD88 (MYD88 innate immune signal transduction adaptor)
- NIPAL4 (NIPA like domain containing 4)
- NME1 (NME/NM23 nucleoside diphosphate kinase 1)
- NRG1 (neuregulin 1)
- PERP (p53 apoptosis effector related to PMP22)
- PIGL (phosphatidylinositol glycan anchor biosynthesis class L)
- PIK3R1 (phosphoinositide-3-kinase regulatory subunit 1)
- PKP1 (plakophilin 1)
- POLR3A (RNA polymerase III subunit A)
- PRDX6 (peroxiredoxin 6)
- PSMD9 (proteasome 26S subunit, non-ATPase 9)
- PSORS1C1 (psoriasis susceptibility 1 candidate 1)
- PTPN5 (protein tyrosine phosphatase non-receptor type 5)
- RASA1 (RAS p21 protein activator 1)
- RB1 (RB transcriptional corepressor 1)
- RECQL4 (RecQ like helicase 4)
- RPL21 (ribosomal protein L21)
- SDR9C7 (short chain dehydrogenase/reductase family 9C member 7)
- SMARCA2 (SWI/SNF related BAF chromatin remodeling complex subunit ATPase 2)
- SNRPE (small nuclear ribonucleoprotein polypeptide E)
- SOX18 (SRY-box transcription factor 18)
- SSTR4 (somatostatin receptor 4)
- ST14 (ST14 transmembrane serine protease matriptase)
- SULT2B1 (sulfotransferase family 2B member 1)
- TGIF1 (TGFB induced factor homeobox 1)
- TGM1 (transglutaminase 1)
- TICAM2 (TIR domain containing adaptor molecule 2)
- TLR4 (toll like receptor 4)
- TMED7 (transmembrane p24 trafficking protein 7)
- TMED7-TICAM2 (TMED7-TICAM2 readthrough)
- TP63 (tumor protein p63)
- TRAF6 (TNF receptor associated factor 6)
- TRPV3 (transient receptor potential cation channel subfamily V member 3)
- WNT10A (Wnt family member 10A)
- XYLT1 (xylosyltransferase 1)
- ZMPSTE24 (zinc metallopeptidase STE24)
- ZNRD2 (zinc ribbon domain containing 2)

Gene set: Hypotrichosis
A hair disease that is characterized by sparse hair on the scalp resulting from abnormal hair follicle development and has_material_basis in mutations in proteins involved in hair growth, division or proliferation of cells within hair follicles. (Human Disease Ontology, DOID_4535)
Link: https://www.disgenet.org/browser/0/1/0/C0020678
